Complex Endometrial Hyperplasia
Homo sapiens, DisGeNET, all sources

UMLS: C0349578
Class: Disease or Syndrome

Score 0.3 or more (5):
CDKN1C, CSRP1, DDX1, CELSR2, PTEN

Score below 0.1, mostly text-mined (2):
- SLC2A1 (solute carrier family 2 member 1)
- RASSF1 (Ras association domain family member 1)
